platelet maturation
Homo sapiens, Gene Ontology annotations

A developmental process, independent of morphogenetic (shape) change, that is required for a platelet to attain its fully functional state. A platelet is a non-nucleated disk-shaped cell formed by extrusion from megakaryocytes, found in the blood of all mammals, and mainly involved in blood coagulation.

Identifier: GO:0036345
Parent terms: is a cell maturation
Aspect: biological process
Evidence codes: IMP mutant phenotype

Genes annotated directly (1):
- SLFN14 (schlafen family member 14): involved in, IMP PMID:26769223
